Organism: Homo sapiens
Source: Gene Ontology annotations
Aspect: biological process
Evidence codes: IMP mutant phenotype

Genes annotated directly (1):
- MIR1-1 (microRNA 1-1): involved in, IMP PMID:21051663

GO term: reversible differentiation
A phenotypic switching process where a cell reversibly differentiates and dedifferentiates from one cell type into another.
Identifier: GO:0090677
Parent terms: is a phenotypic switching
